Organism: Homo sapiens
Source: ChEA3 tissue library, colon
Content: genes co-expressed with the factor in samples of this tissue

Co-expressed genes (300):
GBP2, PPM1M, PTGES3P1, PLEKHO2, VSIR, HLA-E, FCGR3A, CD53, SELL, HCK, PIK3CD, RHOG, GPSM3, ARHGAP30, GBP5, ARHGDIB, LCP1, HLA-C, HLA-B, NCF1B, PSAP, CARD17P, FMNL1, TYMP, BTN3A3,
FGR, NCF2, APOL2, GLT1D1, BTN3A1, SASH3, NCF1C, BTK, LYN, OSCAR, MSL3, RP11-1094M14.8, HLA-A, TLR8, EVI2B, LRRK2, CORO1A, ITGAL, SEMA4D, ATP6V1B2, MNDA, APBB1IP, SUN2, TNFRSF1B, TMEM140,
ZNF467, VAV1, NFAM1, CDKN2D, CLEC4A, FFAR2, IFI30, ZDHHC18, TRBV7-9, ADAM8, TINF2, RAB24, IL2RB, LILRB2, COTL1, DBNL, FCGR1BP, PRKCB, SPI1, TRAC, MOB3A, TRBC2, ARRB2, GIMAP4, EPSTI1,
RASAL3, C11orf21, MAX, STAT5B, IRF2, FUT7, FCGR1CP, FCN1, RNF149, FLOT2, FAM78A, ARHGAP45, HCLS1, S1PR4, FPR1, PREX1, TRAV8-4, CDC42SE1, FCGR1A, CXCR1, JAK3, CYTH4, IRF5, TRGC1, HK3,
C19orf38, MAP3K3, ITGB2, SIGLEC9, SHFL, CX3CR1, LAPTM5, SIGLEC5, ITGAM, MYO1F, LILRB3, NADK, TNFAIP2, SIPA1, GIMAP7, STAT5A, PTPN6, TBC1D10C, IFIT2, CERKL, RASGRP2, WAS, TAP1, CSK, TMEM71,
ARAP1, LGALS12, MLC1, FYB1, SNN, CASP4, P2RY13, TRGC2, FOLR3, CCR2, HRH2, P2RY8, ALOX5, EVL, LILRA6, RIPOR2, VNN2, TRAV12-1, EVI2A, AGER, ARHGEF3, GCA, CD37, NATD1, PARP9,
BIN2, PLCB2, RP4-576H24.2, CTD-3214H19.16, SEPTIN6, CLEC12A, R3HDM4, CSF2RB, ADGRG3, OTUD5, TRAV14DV4, LTB, RGS19, LILRA5, RP11-330H6.5, RASGRP4, MPP1, ADGRE5, SAMHD1, PTAFR, TRBV4-1, TRAV8-1, ARHGEF1, RAB37, IKZF1,
GIMAP1-GIMAP5, TRBC1, TNFRSF10C, SP110, GZMM, FGD3, PSTPIP1, STK10, APOBEC3A, NTNG2, THEMIS2, NFE2, PRKD2, IL18RAP, CD40LG, SAP25, SLC15A3, ICAM3, TREML2, TRAV21, IRF1, RNF166, RIN3, RP4-669L17.8, IGSF6,
ABTB1, LCK, MYO1G, PPP1R18, PTPRC, ATG16L2, ARPC1B, SAMD9L, ARHGAP9, NCF1, ALPL, KCNAB2, USP20, ARHGAP25, CD48, ITGAX, CARD11, LAT2, DENND4B, TRBV21-1, ABCA7, CLEC4D, SH2D1B, CXCR2, RASA3,
IFI16, GPR27, RGS14, PRAM1, OR52K3P, RGS18, TRBV6-6, TRAT1, SH2B2, CYBB, S100A9, OLIG1, MRTFA, RP11-229P13.27, FES, HVCN1, ROPN1L, TSPAN32, RASSF2, MEGF9, LILRA1, CCM2, NOD2, FRAT1, CBFA2T3,
TBX21, XPO6, GLIPR2, TRAV5, KLRF1, PIK3AP1, RAC2, IQSEC1, NLRC4, TRGV10, LLNLF-173C4.1, PACS1, WDTC1, UCP2, CD300C, SIRPB1, SLC46A2, AGAP2, CD300A, IGHD, LLNLF-173C4.2, SLAMF6, MMP25, ARMH1, RP11-564A8.8,
PHF21A, DEF6, FAM157A, SLA, CD244, RP11-120K18.3, TAGAP, RNF31, DHX58, FCRL6, TREML1, PIK3R5, TTC24, GRK6, SSTR3, ELMO2, APOL3, LINGO3, LILRB1, CLEC12B, ANKRD13D, ITGB7, CMTM2, RIGI, CSF3R

Transcription factor: TRAFD1 (TRAF-type zinc finger domain containing 1)
